Organism: Caenorhabditis elegans
Source: WormEnrichr library GO Biological Process GeneRIF
Set type: genes linked to the term through PubMed papers that mention both

Genes (31):
- bro-1 (Core-binding factor subunit beta homolog bro-1)
- cdk-1 (Cyclin-dependent kinase 1)
- cep-1 (Transcription factor cep-1)
- cki-1 (Cyclin-dependent kinase inhibitor 1)
- cki-2 (Cyclin-dependent kinase inhibitor domain-containing protein)
- cul-4 (Cullin-4)
- daf-16 (Forkhead box protein O)
- dsh-2 (DiSHevelled related)
- egg-4 (Inactive protein-tyrosine phosphatase egg-4)
- egg-5 (Inactive protein-tyrosine phosphatase egg-5)
- egl-5 (Homeobox protein egl-5)
- flr-1 (amiloride-sensitive sodium channel family protein)
- flr-4 (Serine/threonine-protein kinase flr-4)
- fzr-1 (Fizzy-related protein homolog)
- him-8 (C2H2-type domain-containing protein)
- hsf-1 (Heat shock transcription factor hsf-1)
- ire-1 (Serine/threonine-protein kinase;non-specific serine/threonine protein kinase)
- let-711 (CCR4-NOT transcription complex subunit let-711)
- lin-12 (lin-12/Notch intracellular domain)
- mbk-2 (Dual specificity tyrosine-phosphorylation-regulated kinase mbk-2)
- mec-3 (Mechanosensory protein 3)
- mig-5 (Segment polarity protein dishevelled homolog mig-5)
- mir-34 (ncRNA)
- mpk-1 (Mitogen-activated protein kinase mpk-1)
- pek-1 (Eukaryotic translation initiation factor 2-alpha kinase pek-1)
- sas-5 (Spindle assembly abnormal protein 5)
- sbp-1 (Processed sterol regulatory element binding protein sbp-1)
- sem-4 (Spalt-like protein sem-4)
- sys-1 (Beta-catenin homolog sys-1)
- vrk-1 (Serine/threonine-protein kinase VRK1)
- xbp-1 (X-box-binding protein 1)

Set: negative regulation of cell cycle (GO:0045786)
